Organism: Homo sapiens
Source: HGNC gene groups

Atypical (7):
- ACKR1
- ACKR2
- ACKR3
- ACKR4
- ACKR5
- CCRL2
- PITPNM3 (PITPNM family member 3)

C-C motif (10):
- CCR7
- CCR3
- CCR5
- CCR10
- CCR6
- CCR9
- CCR4
- CCR2
- CCR1
- CCR8

X-C motif (1):
- XCR1

C-X-3-C motif (1):
CX3CR1

C-X-C motif (6):
- CXCR4
- CXCR6
- CXCR3
- CXCR1
- CXCR2
- CXCR5

Gene group: Chemokine receptors
Chemokine receptors are cytokine receptors found on the surface of certain cells that interact with a type of cytokine called a chemokine. There have been 19 distinct chemokine receptors described in mammals. Each has a 7- transmembrane (7TM) structure and couples to G-protein for signal transduction within a cell, making them members of a large protein family of G protein-coupled receptors. Following interaction with their specific chemokine ligands, chemokine receptors trigger a flux in intracellular calcium (Ca 2+ ) ions ( calcium signaling ). This causes cell responses, including the onset of a process known as chemotaxis that traffics the cell to a desired location within the organism. Chemokine receptors are divided into different families, CXC chemokine receptors, CC chemokine receptors, CX3C chemokine receptors and XC chemokine receptors that correspond to the 4 distinct subfamilies of chemokines they bind. References: PMID:21295066, PMID:24218476.
Identifier: HGNC group 189
Parent terms: subgroup of G protein-coupled receptors, Class A rhodopsin-like
Child terms with annotated genes: Atypical chemokine receptors (ACKR) (7); C-C motif chemokine receptors (CCR) (10); X-C motif chemokine receptors (XCR) (1); C-X-3-C motif chemokine receptors (CX3CR) (1); C-X-C motif chemokine receptors (CXCR) (6)
